# calcium ion transmembrane import into cytosol

Organism: Sus scrofa
Source: Gene Ontology annotations
Aspect: biological process
Evidence codes: IBA biological aspect of ancestor; IEA electronic annotation

A process in which a calcium ion is transported from one side of a membrane to the other into the cytosol by means of some agent such as a transporter or pore.

Genes annotated directly (1):
- TRPA1 (transient receptor potential cation channel subfamily A member 1): involved in, IBA

Genes annotated directly: involved in, IEA (8):
- GRIN1 (glutamate ionotropic receptor NMDA type subunit 1)
- GRIN2A (glutamate ionotropic receptor NMDA type subunit 2A)
- GRIN2B (glutamate ionotropic receptor NMDA type subunit 2B)
- GRIN2C (glutamate ionotropic receptor NMDA type subunit 2C)
- GRIN2D (glutamate ionotropic receptor NMDA type subunit 2D)
- SELENON (selenoprotein N)
- TRPM2 (transient receptor potential cation channel subfamily M member 2)
- TRPV5 (transient receptor potential cation channel subfamily V member 5)

Further genes annotated to more specific terms (48):
ITPR2 GP9 CACNA1S SLC24A4 RYR2 TMEM38B GP1BB CACNA1E TPCN2 ITPR1 PLCG2 TRPV4 PLCE1 PLCB2 PKD2 LCK HTR2A ERO1A CCL3L1 PTPRC CCL19 PLCL1 CACNA1I F2R SLC8B1
PLCG1 CHERP TRPV3 TRPV1 TMEM38A TRDN GP5 CACNA1H CACNA1G PLCB3 HTR2C SLC24A2 TRPM1 PLCH2 LETM1 IBTK PLCL2 HTR2B ITPR3 RYR1 PLCH1 GHITM RYR3

Identifier: GO:0097553
Parent terms: is a calcium ion transmembrane transport
Child terms with annotated genes: release of sequestered calcium ion into cytosol (39); calcium ion transport into cytosol (3); calcium ion import across plasma membrane (11)
